positive regulation of transcription from RNA polymerase II promoter by galactose
Homo sapiens, Gene Ontology annotations

Any process involving galactose that activates or increases the rate of transcription from an RNA polymerase II promoter.

Identifier: GO:0000435
Synonyms: up regulation of transcription from RNA polymerase II promoter by galactose; up-regulation of transcription from RNA polymerase II promoter by galactose; upregulation of transcription from RNA polymerase II promoter by galactose
Parent terms: is a positive regulation of transcription by galactose; is a regulation of transcription from RNA polymerase II promoter by galactose; is a carbon catabolite activation of transcription from RNA polymerase II promoter
Aspect: biological process
Evidence codes: IDA direct assay

Genes annotated directly (1):
- NCOA1 (nuclear receptor coactivator 1): involved in, IDA PMID:10207113
